Organism: Homo sapiens
Source: Harmonizome dataset GeneRIF Biological Term Annotations
Set type: biological term
Association: gene-biological term associations from literature-supported statements describing functions of genes
Measurement: association by literature curation

Genes (18):
MTOR, DHFR, RRM1, SLC19A1, RRM2, TP53, MDM2, GART, AHCYL1, RRM2B, TXNRD1, TYMS, MYC, ATIC, POLB, MAP2K2, POLL, ATM

Set: ribonucleotide
